inorganic cation transmembrane transport (GO:0098662)
Drosophila melanogaster, FlyEnrichr library GO Biological Process 2018

Set type: genes annotated to a Gene Ontology biological process

Genes (78):
- ATPsynB (ATP synthase, subunit B)
- ATPsynbeta (ATP synthase, beta subunit)
- ATPsynbetaL (ATP synthase, beta subunit-like)
- ATPsynC (ATP synthase, subunit C)
- ATPsynCF6 (ATP synthase, coupling factor 6)
- ATPsynD (ATP synthase, subunit D)
- ATPsyndelta (ATP synthase, delta subunit)
- ATPsynE (ATP synthase, subunit E)
- ATPsynepsilonL (ATP synthase, epsilon subunit-like)
- ATPsynF (ATP synthase, subunit F)
- ATPsynG (ATP synthase, subunit G)
- ATPsyngamma (ATP synthase, gamma subunit)
- ATPsynO (ATP synthase, oligomycin sensitivity conferring protein)
- blot (bloated tubules)
- blw (bellwether)
- Ca-alpha1D (Ca[2+]-channel protein alpha[[1]] subunit D)
- Ca-alpha1T (Ca[2+]-channel protein alpha[[1]] subunit T)
- Ca-beta (Ca2+-channel-protein-beta-subunit)
- cac (cacophony)
- Catsup (Catecholamines up)
- CG10731 (uncharacterized protein)
- CG10804 (uncharacterized protein)
- CG1090 (uncharacterized protein)
- CG12061 (uncharacterized protein)
- CG13793 (uncharacterized protein)
- CG13794 (uncharacterized protein)
- CG13795 (uncharacterized protein)
- CG13796 (uncharacterized protein)
- CG15279 (uncharacterized protein)
- CG1698 (uncharacterized protein)
- CG17167 (uncharacterized protein)
- CG31904 (uncharacterized protein)
- CG33296 (uncharacterized protein)
- CG43066 (uncharacterized protein)
- CG4476 (uncharacterized protein)
- CG45062 (uncharacterized protein)
- CG45063 (uncharacterized protein)
- CG8850 (uncharacterized protein)
- DAT (Dopamine transporter)
- fwe (flower)
- Gat (GABA transporter)
- GlyT (Glycine transporter)
- ine (inebriated)
- Letm1 (Leucine zipper and EF-hand containing transmembrane protein 1)
- List (Lithium-inducible SLC6 transporter)
- MME1 (Mitochondrial Magnesium Exporter 1)
- NAAT1 (Nutrient Amino Acid Transporter 1)
- NaCP60E (Na channel protein 60E)
- Ncc69 (sodium chloride cotransporter 69)
- Nckx30C (Nckx30C)
- Ndae1 (Na[+]-driven anion exchanger 1)
- NKCC (sodium potassium chloride cotransporter)
- Ntl (Neurotransmitter transporter-like)
- pain (painless)
- para (paralytic)
- Prestin (prestin)
- SERCA (Sarco/endoplasmic reticulum Ca(2+)-ATPase)
- SerT (Serotonin transporter)
- SPoCk (Secretory Pathway Calcium atpase)
- sun (stunted)
- trp (transient receptor potential)
- Trpgamma (Transient receptor potential cation channel gamma)
- trpl (transient receptor potential-like)
- Ucp4A (Uncoupling protein 4A)
- Ucp4B (Uncoupling protein 4B)
- Ucp4C (Uncoupling protein 4C)
- Vha44 (Vacuolar H[+] ATPase 44kD subunit)
- Zip42C
- Zip48C (Zinc/iron regulated transporter-related protein 48C)
- Zip88E (Zinc/iron regulated transporter-related protein 88E)
- Zip89B (Zinc/iron regulated transporter-related protein 89B)
- Zip99C (Zinc/iron regulated transporter-related protein 99C)
- ZnT33D (Zinc transporter 33D)
- ZnT35C (Zinc transporter 35C)
- ZnT41F (Zinc transporter 41F)
- ZnT63C (Zinc transporter 63C)
- ZnT77C (Zinc transporter 77C)
- zyd (zydeco)
